Organism: Homo sapiens
Source: Enrichr library Rummagene signatures
Set type: gene sets mined from supplementary tables of open-access papers
Resource: https://rummagene.com/

Labelled up (25):
TSGA10IP, SLC22A7, NDUFB9, PRCD, GFI1B, MUC5AC, SLC35A2, PRDX5, GEN1, CNIH2, MYCN, LRRC37A2, LRRC37A, RNF224, LRRC45, LRRC37B, MARS1, LRRC37A3, EFNA2, MIXL1, ABHD13, RAG1, GTF3C4, PARPBP, WDR88

Gene list: PMC8630779-NIHMS1757901-supplement-6.xlsx-CBTTC LINE 20Kb SV-expr UP-Gene Id
Study: PMC8630779
